Relations of Homo sapiens DDX17 in MSigDB transcription factor motif sets, through Pathway Commons

DDX17 has its expression controlled by AR; ATF3; BACH2; DBP; E2F1; FOXA1; FOXF2; FOXN1; FOXO1; FOXO4; GATA1; GATA4; HNF1A; HSF1; HSF2; IRF1; IRF2; IRF7; ITGAL; JUN; LEF1; MAF; MAFG; MECOM; MYB.
DDX17 has its expression controlled by NF1; NFE2; NFE2L1; NFE2L2; NR1H4; OR5I1; PAX4; PITX2; POU2F1; PPARA; PTF1A; REPIN1; RFX1; RXRB; SMAD1; SPZ1; SREBF1; SRF; STAT5A; STAT5B; TEF; TFCP2; TFDP1; VDR; VSX1.
DDX17 has its expression controlled by YY1; ZEB1.